Organism: Homo sapiens
Source: Gene Ontology annotations
Aspect: cellular component
Evidence codes: IBA biological aspect of ancestor; IDA direct assay; IEA electronic annotation; IMP mutant phenotype; NAS non-traceable author statement; TAS traceable author statement

Genes annotated directly (10):
- AKAP14 (A-kinase anchoring protein 14): part of, IMP PMID:12475942; IBA
- AKAP4 (A-kinase anchoring protein 4): part of, NAS PMID:9822690
- PRKACA: part of, IDA PMID:12475942; NAS PMID:2843813; IBA; IEA
- PRKACB: part of, TAS PMID:12420224; IBA
- PRKACG: part of, IBA
- PRKAR1A: part of, IEA; IBA
- PRKAR1B: part of, NAS PMID:1708242; IEA; IBA
- PRKAR2A: part of, IDA PMID:12475942; IEA; IBA
- PRKAR2B: part of, IEA; IBA
- PRKX: part of, IBA

GO term: cAMP-dependent protein kinase complex
An enzyme complex, composed of regulatory and catalytic subunits, that catalyzes protein phosphorylation. Inactive forms of the enzyme have two regulatory chains and two catalytic chains; activation by cAMP produces two active catalytic monomers and a regulatory dimer.
Identifier: GO:0005952
Synonyms: 3',5' cAMP-dependent protein kinase complex; 3',5'-cAMP-dependent protein kinase complex; adenosine 3',5'-cyclophosphate-dependent protein kinase complex; cyclic AMP-dependent protein kinase complex
Parent terms: is a intracellular protein-containing complex; is a serine/threonine protein kinase complex
